# integrin complex

Organism: Bos taurus
Source: Gene Ontology annotations
Aspect: cellular component
Evidence codes: IBA biological aspect of ancestor; IEA electronic annotation

A protein complex that is composed of one alpha subunit and one beta subunit, both of which are members of the integrin superfamily of cell adhesion receptors; the complex spans the plasma membrane and binds to extracellular matrix ligands, cell-surface ligands, and soluble ligands.

Genes annotated directly: part of, IEA (14):
- ITGA2B (integrin subunit alpha 2b)
- ITGAM (integrin subunit alpha M)
- ITGA4 (integrin subunit alpha 4)
- ITGAL (integrin subunit alpha L)
- ITGA6 (integrin subunit alpha 6)
- LOC101904063 (integrin alpha-X)
- ITGA8 (integrin subunit alpha 8)
- ITGA9 (integrin subunit alpha 9)
- ITGAV (integrin subunit alpha V)
- ITGA11 (integrin subunit alpha 11)
- ITGA2 (integrin subunit alpha 2)
- ITGA1 (integrin subunit alpha 1)
- ITGA10 (integrin subunit alpha 10)
- ITGA5 (integrin subunit alpha 5)

Genes annotated directly: part of, IEA; IBA (5):
- ITGAE (integrin subunit alpha E)
- ITGA7 (integrin subunit alpha 7)
- ITGA3 (integrin subunit alpha 3)
- ITGB4 (integrin subunit beta 4)
- ITGAD (integrin subunit alpha D)

Genes annotated directly: part of, IBA (6):
ITGB8, ITGB3, ITGB5, ITGB1, ITGBL1, ITGB2

Further genes annotated to more specific terms (3):
- EMILIN1 (elastin microfibril interfacer 1)
- ITGB6 (integrin subunit beta 6)
- ITGB7 (integrin subunit beta 7)

Identifier: GO:0008305
Parent terms: is a protein complex involved in cell adhesion; is a plasma membrane signaling receptor complex
Child terms with annotated genes: integrin alpha1-beta1 complex (1); integrin alpha2-beta1 complex (1); integrin alpha4-beta1 complex (2); integrin alpha4-beta7 complex (2); integrin alpha5-beta1 complex (1); integrin alpha9-beta1 complex (2); integrin alpha10-beta1 complex (1); integrin alpha11-beta1 complex (1); integrin alphav-beta1 complex (1); integrin alphav-beta5 complex (2); integrin alphav-beta6 complex (2); integrin alphav-beta8 complex (2); integrin alphaL-beta2 complex (1); integrin alphaM-beta2 complex (1); integrin alphaX-beta2 complex (1); integrin alphaD-beta2 complex (1); integrin alphaE-beta7 complex (2)
